# ribosome assembly

Organism: Drosophila melanogaster
Source: Gene Ontology annotations
Aspect: biological process
Evidence codes: IEA electronic annotation

The aggregation, arrangement and bonding together of the mature ribosome and of its subunits.

Genes annotated directly (1):
- CG7006 (uncharacterized protein): involved in, IEA

Further genes annotated to more specific terms (46):
- RpS28a (Ribosomal protein S28a)
- ND-ACP (NADH dehydrogenase (ubiquinone) acyl carrier protein)
- eIF6 (eukaryotic translation initiation factor 6)
- Nsun2 (NOP2-Sun domain family, member 2)
- CG33158 (uncharacterized protein)
- CG3862 (uncharacterized protein)
- CG12325 (uncharacterized protein)
- CG10628 (uncharacterized protein)
- CG14683 (uncharacterized protein)
- RpS14b (Ribosomal protein S14b)
- mTerf3 (mitochondrial transcription termination factor 3)
- mEFTu1 (mitochondrial translation elongation factor Tu 1)
- CG41562 (uncharacterized protein)
- CG17141 (uncharacterized protein)
- mtTFB1 (Mitochondrial Transcription Factor B1)
- RpLP0-like (Ribosomal protein LP0-like)
- RpS28b (Ribosomal protein S28b)
- CG9166 (uncharacterized protein)
- CG14100 (uncharacterized protein)
- CG13185 (uncharacterized protein)
- Sbds (SBDS ribosome maturation factor)
- CG5116 (uncharacterized protein)
- l(2)10685 (lethal (2) 10685)
- CG10993 (uncharacterized protein)
- RpS14a (Ribosomal protein S14a)
- Dbp21E2 (DEAD box protein 21E2)
- CG6999 (uncharacterized protein)
- beg (bad egg)
- CG32708 (uncharacterized protein)
- Non3 (Novel nucleolar protein 3)
- CG9107 (uncharacterized protein)
- CG11583 (uncharacterized protein)
- CG10914 (uncharacterized protein)
- RpS28-like (Ribosomal protein S28-like)
- CG13126 (uncharacterized protein)
- CG40813 (uncharacterized protein)
- CG7488 (uncharacterized protein)
- CG15390 (uncharacterized protein)
- CG4553 (uncharacterized protein)
- Mrm2 (Mitochondrial rRNA methyltransferase 2)
- sta (stubarista)
- CG1785 (uncharacterized protein)
- CG32706 (uncharacterized protein)
- CG13390 (uncharacterized protein)
- RpL5 (Ribosomal protein L5)
- CG15916 (uncharacterized protein)

Identifier: GO:0042255
Parent terms: is a membraneless organelle assembly; part of ribosome biogenesis
Child terms with annotated genes: ribosomal large subunit assembly (22); ribosomal small subunit assembly (22); cytosolic ribosome assembly (9); mitochondrial ribosome assembly (23)
